# MP:0001078 abnormal phrenic nerve morphology

Organism: Mus musculus
Source: Enrichr library MGI Mammalian Phenotype 2017
Set type: genes associated with a phenotype

Genes (16):
- Bax (BCL2-associated X protein)
- Cacna1s (calcium channel, voltage-dependent, L type, alpha 1S subunit)
- Chat (choline O-acetyltransferase)
- Chrng (cholinergic receptor, nicotinic, gamma polypeptide)
- Clip3 (CAP-GLY domain containing linker protein 3)
- Ecel1 (endothelin converting enzyme-like 1)
- Ednrb (endothelin receptor type B)
- Erbb2 (erb-b2 receptor tyrosine kinase 2)
- Lrp4 (low density lipoprotein receptor-related protein 4)
- Mycbp2 (MYC binding protein 2, E3 ubiquitin protein ligase)
- Pou3f1 (POU domain, class 3, transcription factor 1)
- Scarb2 (scavenger receptor class B, member 2)
- Slc5a3 (solute carrier family 5 (inositol transporters), member 3)
- Tbce (tubulin-specific chaperone E)
- Unc5c (unc-5 netrin receptor C)
- Vegfa (vascular endothelial growth factor A)
